GO term: postsynaptic intermediate filament cytoskeleton
Species: Mus musculus
Database: Gene Ontology annotations
Description: The intermediate filament cytoskeleton that is part of a postsynapse.
Identifier: GO:0099160
Parent terms: is a intermediate filament cytoskeleton; is a postsynaptic cytoskeleton
Aspect: cellular component
Evidence codes: IBA biological aspect of ancestor; IDA direct assay; ISO sequence orthology

Genes annotated directly (4):
- Nefm (neurofilament, medium polypeptide): is active in, IDA (part of neocortex) PMID:25869803; IDA (part of striatum) PMID:25869803; IBA
- Nefh (neurofilament, heavy polypeptide): is active in, IDA (part of hippocampal formation) PMID:25869803; IDA (part of striatum) PMID:25869803
- Nefl (neurofilament, light polypeptide): is active in, IDA (part of hippocampal formation) PMID:25869803; IDA (part of striatum) PMID:25869803; IBA
- Ina (internexin neuronal intermediate filament protein, alpha): is active in, IBA; ISO
